Chondrocyte, Cartilage
Mus musculus, CellMarker 2.0

Cell Ontology: CL:0000138
Papers: BCP crystals promote chondrocyte hypertrophic differentiation in OA cartilage by sequestering Wnt3a. Annals of the rheumatic diseases 2020 (PMID 32371389)
Tissue: Cartilage
Condition: normal

Marker genes (6):
- Aggrecan: experiment (PMID 32371389)
- Sox9 (SRY (sex determining region Y)-box 9): experiment (PMID 32371389)
- Mmp13 (matrix metallopeptidase 13): experiment (PMID 32371389)
- Axin2 (axin 2): experiment (PMID 32371389)
- ColX: experiment (PMID 32371389)
- Col2a1 (collagen, type II, alpha 1): reported as Col2; experiment (PMID 32371389)
